Structure: interstitium of the testis
Species: Mus musculus
Database: Alliance of Genome Resources curated wild-type expression
Identifier: EMAPA:18687
Parent terms: part of testis
Child terms with annotated genes: rest of interstitium of the testis (3); Leydig cell (118)
Aspect: anatomical structure

Genes expressed here (224):
- Acvrl1: (TS28, knock-in reporter)
- Sh3bgrl: (TS20, RNA in situ)
- Mfap4: (TS24, RNA in situ); (TS21, RNA in situ) PMID:19334288; 1 more
- Defb19: (TS24, RNA in situ)
- Dusp9: (TS28, immunohistochemistry) PMID:16135819
- Krt18: (TS28, RT-PCR) PMID:9810706; (TS27, RT-PCR) PMID:9810706; 1 more
- Col3a1: (TS21, RNA in situ); (TS21, RNA in situ) PMID:19334288
- Scara5: (TS27, RNA in situ) PMID:16245330; (TS28, RNA in situ) PMID:16245330
- Smo: (TS28, RNA in situ) PMID:16958114
- Cln3 (CLN3 lysosomal/endosomal transmembrane protein, battenin): (TS22, RNA in situ); (TS24, RNA in situ)
- Sgcb (sarcoglycan, beta (dystrophin-associated glycoprotein)): (TS20, RNA in situ)
- Adam19: (TS21, RNA in situ) PMID:19334288; (TS21, RNA in situ)
- Cdh4: (TS23, RNA in situ)
- Gaa: (TS28, RNA in situ) PMID:10233847
- Nr0b1: (TS28, RNA in situ) PMID:9121493
- Tgfbr3: (TS21, immunohistochemistry) PMID:18236212; (TS20, immunohistochemistry) PMID:18236212; 4 more
- Cacng4: (TS28, knock-in reporter)
- Adh1: (TS28, RNA in situ) PMID:8892527; (TS22, RNA in situ) PMID:8892527
- Erap1: (TS28, knock-in reporter)
- Smoc2: (TS20, RNA in situ) PMID:19842175; (TS23, RNA in situ) PMID:19842175; 4 more
- Tgfbr1: (TS28, knock-in reporter)
- Smarcd1: (TS20, RNA in situ)
- Esrra: (TS28, knock-in reporter)
- Sod3: (TS23, RNA in situ) PMID:21156216
- Ctnnb1: (TS28, western) PMID:15546883
- Niban1 (niban apoptosis regulator 1): (TS21, RNA in situ); (TS21, RNA in situ) PMID:19334288
- Sox9: (TS24, RNA in situ)
- Hs3st3b1: (TS21, RNA in situ)
- Cep83 (centrosomal protein 83): (TS21, RNA in situ)
- Mtmr2: (TS28, knock-in reporter)
- Serpine2: (TS28, immunohistochemistry) PMID:8306878
- Fzd1 (frizzled class receptor 1): (TS28, knock-in reporter)
- Kit: (TS28, RNA in situ) PMID:1811937
- Lims1: (TS20, RNA in situ)
- Fstl1: (TS25, RNA in situ) PMID:17129766
- Prickle2: (TS21, RNA in situ); (TS21, RNA in situ) PMID:19334288
- Atxn3: (TS28, immunohistochemistry) PMID:15233999
- Mybl2: (TS23, RNA in situ) PMID:8808690
- Col23a1: (TS21, RNA in situ)
- Gata4: (TS21, immunohistochemistry) PMID:9636081; (TS21, immunohistochemistry) PMID:15963769; 1 more
- Col6a2: (TS24, RNA in situ)
- Atrx: (TS22, immunohistochemistry) PMID:21672208; (TS22, immunohistochemistry) PMID:21427128; 2 more
- Cxcl12: (TS22, RNA in situ); (TS24, RNA in situ)
- Nrbp2: (TS24, RNA in situ); (TS22, RNA in situ)
- Ackr4: (TS28, knock-in reporter)
- Col6a1: (TS23, RNA in situ) PMID:17452023; (TS23, RNA in situ); 4 more
- Cyp21a1: (TS27, immunohistochemistry) PMID:17890294
- Ptch1: (TS24, RNA in situ)
- Cdc25b: (TS28, RNA in situ) PMID:7635051
- Acss1: (TS20, RNA in situ) PMID:19334288; (TS20, RNA in situ)
- Adipor2: (TS28, knock-in reporter)
- Cdh11: (TS21, RNA in situ); (TS21, RNA in situ) PMID:19334288
- Olfml3 (olfactomedin-like 3): (TS21, RNA in situ); (TS21, RNA in situ) PMID:19334288
- Emilin1: (TS21, RNA in situ) PMID:19334288; (TS21, RNA in situ)
- G2e3: (TS28, knock-in reporter) PMID:18511420
- Adgre5: (TS28, knock-in reporter)
- Ndrg2: (TS28, immunohistochemistry) PMID:16520977
- Exosc1: (TS28, immunohistochemistry) PMID:37940010
- Hhip (Hedgehog-interacting protein): (TS24, RNA in situ)
- Ciz1: (TS28, immunohistochemistry) PMID:22366453; (TS27, immunohistochemistry) PMID:22366453
- Me1: (TS21, RNA in situ)
- Csrp1: (TS21, RNA in situ)
- Grk5: (TS28, knock-in reporter)
- Ntrk2: (TS28, immunohistochemistry) PMID:10491653; (TS22, immunohistochemistry) PMID:10491653; 1 more
- Kdr: (TS25, knock-in reporter) PMID:20848132; (TS27, knock-in reporter) PMID:20848132; 1 more
- Grm7: (TS28, knock-in reporter)
- Gli3: (TS28, RNA in situ) PMID:16958114
- Tmem45a: (TS21, RNA in situ)
- Adgrb2: (TS28, knock-in reporter)
- Itga4: (TS21, RNA in situ) PMID:19334288; (TS21, RNA in situ)
- Tbx2: (TS27, RNA in situ) PMID:22223620; (TS21, RNA in situ) PMID:22223620; 3 more
- S1pr3: (TS21, RNA in situ) PMID:19334288; (TS21, RNA in situ)
- Gli1: (TS21, RNA in situ) PMID:19842175; (TS28, RNA in situ) PMID:16958114; 1 more
- Unc5cl: (TS21, RNA in situ)
- Armcx2: (TS22, RNA in situ) PMID:15759267; (TS20, RNA in situ) PMID:15759267; 1 more
- Rbp1: (TS21, RNA in situ)
- Cyp17a1: (TS21, RNA in situ) PMID:7588219; (TS21, RNA in situ) PMID:19334288; 2 more
- Nphp1 (nephronophthisis 1 (juvenile) homolog (human)): (TS21, RNA in situ) PMID:19334288; (TS21, RNA in situ)
- Gpat2: (TS24, RNA in situ)
- Pabpc1: (TS28, immunohistochemistry) PMID:30302808
- Arx: (TS22, RNA in situ) PMID:12379852; (TS22, immunohistochemistry) PMID:12379852; 1 more
- Notch2: (TS21, RNA in situ) PMID:15882997
- Elavl1: (TS21, RNA in situ); (TS21, RNA in situ) PMID:19334288
- Cacna1c (calcium channel, voltage-dependent, L type, alpha 1C subunit): (TS28, knock-in reporter)
- Tgfbi: (TS21, RNA in situ)
- Klhl4 (kelch-like 4): (TS21, RNA in situ)
- Top2b: (TS21, RNA in situ)
- Nrg1: (TS26, RNA in situ) PMID:8302832
- Sox11: (TS21, RNA in situ) PMID:28118982
- Cyp11a1: (TS20, RNA in situ) PMID:8058073; (TS21, RNA in situ) PMID:19618468
- Stk36: (TS28, RNA in situ) PMID:16958114
- Lats2: (TS28, knock-in reporter)
- Igf2bp1 (insulin-like growth factor 2 mRNA binding protein 1): (TS24, RNA in situ)
- Enpep: (TS21, RNA in situ) PMID:19334288; (TS21, RNA in situ)
- Mfap2: (TS20, RNA in situ) PMID:19334288; (TS20, RNA in situ)
- Aadac (arylacetamide deacetylase): (TS21, RNA in situ); (TS21, RNA in situ) PMID:19334288
- Rgs5: (TS28, knock-in reporter)
- Dmrt3: (TS23, RNA in situ) PMID:12609607
- Notch1: (TS21, RNA in situ) PMID:15882997
- Hsd3b6 (hydroxy-delta-5-steroid dehydrogenase, 3 beta- and steroid delta-isomerase 6): (TS27, immunohistochemistry) PMID:35317954; (TS28, immunohistochemistry) PMID:35317954
- Fbn1 (fibrillin 1): (TS21, RNA in situ) PMID:19334288; (TS21, RNA in situ)
- Lama1: (TS20, RNA in situ) PMID:19334288; (TS20, RNA in situ)
- Iqgap2: (TS21, RNA in situ)
- Atp8a1: (TS28, knock-in reporter)
- Slc3a1: (TS21, RNA in situ); (TS21, RNA in situ) PMID:19334288
- Mfge8: (TS20, RNA in situ) PMID:10960788
- Nr2f2: (TS26, immunohistochemistry) PMID:24899578; (TS26, immunohistochemistry) PMID:24780841; 8 more
- Krt8: (TS27, RT-PCR) PMID:9810706; (TS26, RT-PCR) PMID:9810706; 1 more
- Ar: (TS26, immunohistochemistry) PMID:37335379; (TS21, immunohistochemistry) PMID:35317954; 2 more
- Sox12: (TS21, RNA in situ) PMID:28118982
- Sostdc1: (TS21, RNA in situ); (TS24, RNA in situ)
- Rarres2: (TS22, RNA in situ); (TS24, RNA in situ)
- Hoxc8: (TS24, RNA in situ)
- Rhoa: (TS20, RNA in situ)
- Stc1: (TS21, RNA in situ); (TS21, RNA in situ) PMID:19334288; 3 more
- Vcan: (TS20, RNA in situ); (TS20, RNA in situ) PMID:19334288
- Zeb2: (TS21, RNA in situ); (TS21, RNA in situ) PMID:19334288
- Nr5a1: (TS21, RNA in situ) PMID:16003771; (TS21, RNA in situ) PMID:8058073; 8 more
- Igfbp7: (TS21, RNA in situ) PMID:19334288; (TS21, RNA in situ); 2 more
- Tmcc3 (transmembrane and coiled coil domains 3): (TS24, RNA in situ)
- Lamb1: (TS20, RNA in situ); (TS20, RNA in situ) PMID:19334288; 1 more
- Usp22: (TS28, RNA in situ) PMID:16378762
- Wnt5a: (TS21, RNA in situ)
- Prss35 (serine protease 35): (TS24, RNA in situ)
- Ccne2: (TS21, RNA in situ); (TS21, RNA in situ) PMID:19334288
- Rgs4 (regulator of G-protein signaling 4): (TS28, knock-in reporter)
- Scpep1: (TS28, immunohistochemistry) PMID:16461364
- Nuf2: (TS20, RNA in situ); (TS20, RNA in situ) PMID:19334288
- Cyp51: (TS20, RNA in situ); (TS20, RNA in situ) PMID:19334288; 2 more
- Wsb2: (TS27, immunohistochemistry) PMID:17504919; (TS21, RNA in situ) PMID:17504919; 2 more
- Poldip2: (TS20, RNA in situ)
- Acta2: (TS28, immunohistochemistry) PMID:10491653; (TS21, immunohistochemistry) PMID:35317954; 1 more
- Ace2: (TS21, RNA in situ); (TS21, RNA in situ) PMID:19334288
- Esr1: (TS26, immunohistochemistry) PMID:37335379
- Cd24a: (TS21, RNA in situ); (TS21, RNA in situ) PMID:19334288
- Akr1cl: (TS24, RNA in situ)
- Sema5a: (TS21, RNA in situ); (TS21, RNA in situ) PMID:19334288
- Dnm3os: (TS21, RNA in situ); (TS21, RNA in situ) PMID:19334288
- Myl9: (TS21, RNA in situ); (TS21, RNA in situ) PMID:19334288
- Ogn (osteoglycin): (TS22, RNA in situ)
- Slc7a8: (TS28, knock-in reporter)
- Sparc (secreted acidic cysteine rich glycoprotein): (TS28, RNA in situ) PMID:2440898
- Adcy3: (TS28, knock-in reporter)
- Axl: (TS28, knock-in reporter); (TS28, RNA in situ) PMID:1320243
- Cdh1: (TS24, immunohistochemistry) PMID:10395010
- Vasn: (TS22, knock-in reporter) PMID:22426063
- Itga9: (TS21, RNA in situ); (TS21, RNA in situ) PMID:19334288
- Hsd3b1: (TS26, immunohistochemistry) PMID:17170214; (TS21, immunohistochemistry) PMID:35317954
- Lgals1: (TS21, RNA in situ); (TS21, RNA in situ) PMID:19334288
- Tgfb1i1: (TS21, RNA in situ) PMID:19334288; (TS21, RNA in situ)
- Gli2: (TS21, RNA in situ) PMID:19842175; (TS28, RNA in situ) PMID:16958114; 1 more
- Wdr5: (TS21, immunohistochemistry) PMID:22523547
- Ntf3: (TS27, immunohistochemistry) PMID:10491653; (TS28, immunohistochemistry) PMID:10491653; 1 more
- Agt: (TS22, RNA in situ)
- Limd2: (TS20, RNA in situ)
- Ptch2: (TS28, knock-in reporter)
- Synpo: (TS21, RNA in situ) PMID:19334288; (TS21, RNA in situ)
- Rbms2: (TS20, RNA in situ)
- Ltbp1: (TS21, RNA in situ); (TS21, RNA in situ) PMID:19334288
- Arl13b: (TS22, immunohistochemistry) PMID:28118982
- Hephl1: (TS28, immunohistochemistry) PMID:20685892
- Ccm2: (TS27, immunohistochemistry) PMID:26386873; (TS28, immunohistochemistry) PMID:26386873; 4 more
- Col4a5: (TS20, RNA in situ)
- Itih5: (TS21, RNA in situ); (TS21, RNA in situ) PMID:19334288; 1 more
- Maf: (TS21, RNA in situ)
- Col5a2: (TS20, RNA in situ)
- Lbx2: (TS27, RNA in situ) PMID:18304314; (TS28, RNA in situ) PMID:18304314; 1 more
- Capn7: (TS28, knock-in reporter)
- Gja1: (TS23, RNA in situ); (TS24, immunohistochemistry) PMID:11596006; 4 more
- A130040M12Rik: (TS24, RNA in situ)
- 5830407P18Rik: (TS28, RNA in situ)
- Ppm1f: (TS28, knock-in reporter)
- Mef2a: (TS22, immunohistochemistry) PMID:24694307; (TS28, immunohistochemistry) PMID:24694307; 2 more
- Alas1: (TS21, RNA in situ); (TS21, RNA in situ) PMID:19334288
- Ppm1g: (TS28, knock-in reporter)
- Tshz3: (TS21, RNA in situ); (TS21, RNA in situ) PMID:19334288
- Kctd13 (potassium channel tetramerisation domain containing 13): (TS28, immunohistochemistry) PMID:36196997
- Adam12: (TS21, RNA in situ)
- Gsk3b: (TS28, knock-in reporter)
- Notch3: (TS21, RNA in situ) PMID:15882997
- Hpgds: (TS25, RNA in situ) PMID:21887724; (TS21, RNA in situ) PMID:21887724
- Pdgfra: (TS21, RNA in situ); (TS21, RNA in situ) PMID:19334288; 1 more
- Stk10: (TS21, RNA in situ) PMID:8956278
- Hspg2: (TS28, immunohistochemistry) PMID:22222602
- Tspo: (TS22, immunohistochemistry) PMID:24040265; (TS28, immunohistochemistry) PMID:24040265
- Actc1: (TS21, RNA in situ)
- Aebp1: (TS24, RNA in situ)
- Egr1: (TS21, RNA in situ) PMID:19334288
- Mthfr: (TS26, immunohistochemistry) PMID:24048573
- Fus: (TS20, RNA in situ)
- Casq2: (TS21, RNA in situ); (TS21, RNA in situ) PMID:19334288
- Amh: (TS20, immunohistochemistry) PMID:37787412; (TS23, immunohistochemistry) PMID:37787412; 2 more
- Pdcd10: (TS22, immunohistochemistry) PMID:26386873; (TS25, immunohistochemistry) PMID:26386873; 4 more
- Ngfr: (TS21, immunohistochemistry) PMID:15759267; (TS27, immunohistochemistry) PMID:10491653; 2 more
- Sufu: (TS27, immunohistochemistry) PMID:16958114; (TS28, RNA in situ) PMID:16958114; 1 more
- Fzd8 (frizzled class receptor 8): (TS28, knock-in reporter)
- Col9a1: (TS21, RNA in situ) PMID:19334288; (TS21, RNA in situ)
- Pja1: (TS20, RNA in situ) PMID:19334288; (TS20, RNA in situ)
- Hmgcs2: (TS22, RNA in situ)
- Ppard (peroxisome proliferator activator receptor delta): (TS28, knock-in reporter)
- Sae1: (TS20, RNA in situ)
- Hmgn2: (TS25, RNA in situ) PMID:9727833
- Dact1: (TS21, RNA in situ)
- Bnc2: (TS27, immunohistochemistry) PMID:26923665
- Stox2 (storkhead box 2): (TS21, RNA in situ); (TS21, RNA in situ) PMID:19334288
- Maz: (TS22, RNA in situ) PMID:29432158
- Tcf21 (transcription factor 21): (TS21, RNA in situ) PMID:11287187; (TS22, RNA in situ) PMID:9733105
- Thbd: (TS21, RNA in situ); (TS21, RNA in situ) PMID:19334288; 4 more
- Met: (TS27, RNA in situ) PMID:17170214; (TS23, RNA in situ) PMID:17170214; 1 more
- Parm1 (prostate androgen-regulated mucin-like protein 1): (TS23, RNA in situ) PMID:21267068
- Nrk: (TS24, RNA in situ)
- Reck: (TS21, RNA in situ)
- Stk11: (TS23, RNA in situ) PMID:10381580
- Foxs1: (TS22, RNA in situ) PMID:18288644
- Bap1: (TS28, RNA in situ) PMID:9528852
- 4933409K07Rik: (TS21, RNA in situ); (TS21, RNA in situ) PMID:19334288
- Mapkapk2: (TS28, knock-in reporter)
- Lamc3: (TS28, immunohistochemistry) PMID:22222602
- Lix1l: (TS21, RNA in situ); (TS21, RNA in situ) PMID:19334288
- Lrrn4: (TS21, RNA in situ)
- Aldh1a1: (TS21, RNA in situ) PMID:19618468
- Hgf: (TS23, immunohistochemistry) PMID:17170214; (TS23, immunohistochemistry) PMID:12351166; 1 more
- Casp12: (TS28, immunohistochemistry) PMID:33178702
- Adamts5 (ADAM metallopeptidase with thrombospondin type 1 motif 5): (TS24, RNA in situ); (TS28, knock-in reporter)

Further genes annotated to more specific terms (83):
Abcc12, Acly, Acss2, Actb, Aff4, Agtrap, Arf6, Arnt, Bhmt, Catsper1au, Cd2ap, Cd99l2, Cdkn1b, Celf1, Cep164, Chtf18, Crhr1, Crim1, Cyp26b1, Dkc1, Dlx5, Dlx6, Epas1, Eppin, Fbxo32,
Gsta2, Gsta5, Hao2, Hectd1, Hnf4g, Hoxd9, Hsd17b3, Hsd3b, Igf2bp2, Inha, Insl3, Kpna3, Kpna4, Limk1, Mamld1, Map7, Mast4, Med1, Msi2, Ncam1, Ncoa4, Neat1, Nol6, Nono, Nsdhl,
P2rx3, Pam16, Phf6, Pomt2, Prkar2b, Ren1, Rln1, Scarb1, Selenop, Sfpq, Sh3gl1, Slc52a3, Smad4, Socs7, Sox15, Spata6, Star, Stk16, Stk17b, Sult1e1, Tardbp, Tex9, Tgfb2, Tgfb3, Tgfbr2,
Thbs2, Tial1, Timp2, Trib2, Vdac1, Vegfa, Vnn1, Vsnl1
